Richter's syndrome
Homo sapiens, DisGeNET, all sources

UMLS: C0349631
Class: Neoplastic Process

Score 0.1 to 0.3 (2):
- NOTCH1 (notch receptor 1)
- TP53 (tumor protein p53)

Score below 0.1, mostly text-mined (59):
- CD38 (CD38 molecule)
- MYC (MYC proto-oncogene, bHLH transcription factor)
- CDKN2A (cyclin dependent kinase inhibitor 2A)
- IGH (immunoglobulin heavy locus)
- CCND1 (cyclin D1)
- BTK (Bruton tyrosine kinase)
- IGHV4-39 (immunoglobulin heavy variable 4-39)
- IGHV3-69-1 (immunoglobulin heavy variable 3-69-1 (pseudogene))
- BCL2 (BCL2 apoptosis regulator)
- ZAP70 (zeta chain of T cell receptor associated protein kinase 70)
- SMUG1 (single-strand-selective monofunctional uracil-DNA glycosylase 1)
- SLC35B2 (solute carrier family 35 member B2)
- LOC102723407 (immunoglobulin heavy variable 4-38-2-like)
- LOC102724971 (putative V-set and immunoglobulin domain-containing-like protein IGHV4OR15-8)
- ATM (ATM serine/threonine kinase)
- TK1 (thymidine kinase 1)
- TCL1A (TCL1 family AKT coactivator A)
- TCL1B (TCL1 family AKT coactivator B)
- IGHV3OR16-7 (immunoglobulin heavy variable 3/OR16-7 (pseudogene))
- DEL13Q14 (Chromosome 13q14 deletion syndrome)
- BIRC3 (baculoviral IAP repeat containing 3)
- BCL6 (BCL6 transcription repressor)
- BMI1 (BMI1 proto-oncogene, polycomb ring finger)
- CD19 (CD19 molecule)
- CDKN1A (cyclin dependent kinase inhibitor 1A)
- CDKN1B (cyclin dependent kinase inhibitor 1B)
- CD52 (CD52 molecule)
- CREBBP (CREB binding lysine acetyltransferase)
- IFI27 (interferon alpha inducible protein 27)
- IGKV@ (immunoglobulin kappa variable cluster)
- IGL (immunoglobulin lambda locus)
- ITGA4 (integrin subunit alpha 4)
- LRP4 (LDL receptor related protein 4)
- MLH1 (mutL homolog 1)
- OSM (oncostatin M)
- PLCG1 (phospholipase C gamma 1)
- PLCG2 (phospholipase C gamma 2)
- PSMD9 (proteasome 26S subunit, non-ATPase 9)
- SLC7A4 (solute carrier family 7 member 4)
- SYK (spleen associated tyrosine kinase)
- HMGA2 (high mobility group AT-hook 2)
- CIB1 (calcium and integrin binding 1)
- ZNRD2 (zinc ribbon domain containing 2)
- DCTN6 (dynactin subunit 6)
- SF3B1 (splicing factor 3b subunit 1)
- IGHV1-69 (immunoglobulin heavy variable 1-69)
- IGHJ5 (immunoglobulin heavy joining 5)
- IGHD6-13 (immunoglobulin heavy diversity 6-13)
- IGKV3-20 (immunoglobulin kappa variable 3-20)
- CD274 (CD274 molecule)
- TMED7 (transmembrane p24 trafficking protein 7)
- TET2 (tet methylcytosine dioxygenase 2)
- FBXW7 (F-box and WD repeat domain containing 7)
- AICDA (activation induced cytidine deaminase)
- TICAM2 (TIR domain containing adaptor molecule 2)
- MIR125A (microRNA 125a)
- MIR34A (microRNA 34a)
- TMED7-TICAM2 (TMED7-TICAM2 readthrough)
- H3P23 (H3 histone pseudogene 23)
